GO term: urate catabolic process
Species: Danio rerio
Database: Gene Ontology annotations
Description: The chemical reactions and pathways resulting in the breakdown of urate, the anion of uric acid, 2,6,8-trioxypurine.
Identifier: GO:0019628
Synonyms: urate breakdown; urate catabolism; urate degradation; uric acid catabolic process
Parent terms: is a small molecule catabolic process; is a urate metabolic process; is a purine-containing compound catabolic process
Aspect: biological process
Evidence codes: IBA biological aspect of ancestor; IDA direct assay; IEA electronic annotation

Genes annotated directly (4):
- ugl (ureidoglycolate lyase): involved in, IDA PMID:37043529
- uox (urate oxidase): involved in, IDA PMID:27922051; IBA; IEA
- uraha (urate (5-hydroxyiso-) hydrolase a): involved in, IEA
- urad (ureidoimidazoline (2-oxo-4-hydroxy-4-carboxy-5-) decarboxylase): involved in, IEA
